Organism: Bacillus subtilis 168
Source: iModulonDB, dataset nicolas
Method: independent component analysis of an RNA expression compendium
Expression variance explained: 2.36%

Member genes:
- treP (BSU_07800): trehalose-specific [[category|SW 1.2.2|PTS]] permease, EIIBC component [Carbohydrate transport and metabolism]
- yhfU (BSU_10370): S protein of biotin [SW|ECF transporter] [Function unknown]
- coxA (BSU_27830): spore cortex protein
- S1055 (new_2844574_2844638_c): intergenic region
- safA (BSU_27840): morphogenetic protein [Cell wall/membrane/envelope biogenesis]
- S1056 (new_2845839_2845914_c): 5'UTR of safA
- nadA (BSU_27850): quinolinate synthetase [Coenzyme transport and metabolism]
- nadC (BSU_27860): nicotinate-nucleotide diphosphorylase (carboxylating) [Coenzyme transport and metabolism]
- nadB (BSU_27870): L-aspartate oxidase [Coenzyme transport and metabolism]
- nifS (BSU_27880): cysteine desulfurase [Amino acid transport and metabolism]
- ytbQ (BSU_30180): unknown [Carbohydrate transport and metabolism]
- S1154 (new_3089150_3089225_c): intergenic region
- bioI (BSU_30190): cytochrome P450 enzyme
- bioB (BSU_30200): biotin synthase [Coenzyme transport and metabolism]
- bioD (BSU_30210): dethiobiotin synthase [Coenzyme transport and metabolism]
- bioF (BSU_30220): 8-amino-7-oxononanoate synthase
- bioA (BSU_30230): lysine-8-amino-7-oxononanoate aminotransferase [Coenzyme transport and metabolism]
- bioW (BSU_30240): pimeloyl-CoA synthase [Coenzyme transport and metabolism]
- S1155 (new_3095456_3095548_c): 5'UTR of bioW
- mntC (BSU_30750): manganese [SW|ABC transporter] (membrane protein) [Inorganic ion transport and metabolism]
- mntB (BSU_30760): manganese [SW|ABC transporter] (ATP-binding protein) [Inorganic ion transport and metabolism]
- yuiG (BSU_32030): putative S protein of an [SW|ECF transporter] [Function unknown]

iModulon: NadR / BirA – NAD and Biotin iModulon
Regulator: [NadR]  or  [BirA]
Function: Biosynthesis of NAD and biotin, plus safA & coxA sporulation proteins and repression of manganese uptake
Category: Multi-Purpose
Overlap with the known regulon: precision 68%, recall 71%
